# Cercopithecine betaherpesvirus 5 chemokine vCXCL9 (gene: UL146F)

Organism: Homo sapiens
Source: Enrichr library Virus-Host PPI P-HIPSTer 2020
Set type: human proteins that interact, or are predicted to interact, with a virus or viral protein
Resource: http://phipster.org/

Genes (63):
- NEB (nebulin)
- STAT1 (signal transducer and activator of transcription 1)
- PF4V1 (platelet factor 4 variant 1)
- EP300 (EP300 lysine acetyltransferase)
- CCL8 (C-C motif chemokine ligand 8)
- BAG3 (BAG cochaperone 3)
- CCL4L1 (C-C motif chemokine ligand 4 like 1)
- ELAVL1 (ELAV like RNA binding protein 1)
- CCL1 (C-C motif chemokine ligand 1)
- CCL15 (C-C motif chemokine ligand 15)
- CXCL6 (C-X-C motif chemokine ligand 6)
- UBR5 (ubiquitin protein ligase E3 component n-recognin 5)
- TUBB4B (tubulin beta 4B class IVb)
- CCL23 (C-C motif chemokine ligand 23)
- CXCL3 (C-X-C motif chemokine ligand 3)
- CBX8 (chromobox 8)
- CXCL13 (C-X-C motif chemokine ligand 13)
- PF4 (platelet factor 4)
- B2M (beta-2-microglobulin)
- CCL5 (C-C motif chemokine ligand 5)
- SRC (SRC proto-oncogene, non-receptor tyrosine kinase)
- HSPA5 (heat shock protein family A (Hsp70) member 5)
- CXCL5 (C-X-C motif chemokine ligand 5)
- FN1 (fibronectin 1)
- APP (amyloid beta precursor protein)
- KIR3DS1 (killer cell immunoglobulin like receptor, three Ig domains and short cytoplasmic tail 1)
- CCL4 (C-C motif chemokine ligand 4)
- CCL16 (C-C motif chemokine ligand 16)
- CCL17 (C-C motif chemokine ligand 17)
- EZR (ezrin)
- CD8A (CD8 subunit alpha)
- PABPC1 (poly(A) binding protein cytoplasmic 1)
- CCL13 (C-C motif chemokine ligand 13)
- CCL25 (C-C motif chemokine ligand 25)
- CDK2 (cyclin dependent kinase 2)
- NEDD9 (neural precursor cell expressed, developmentally down-regulated 9)
- ITSN1 (intersectin 1)
- TUBA1A (tubulin alpha 1a)
- CCL11 (C-C motif chemokine ligand 11)
- ARHGEF4 (Rho guanine nucleotide exchange factor 4)
- LILRB2 (leukocyte immunoglobulin like receptor B2)
- GSK3B (glycogen synthase kinase 3 beta)
- STAT3 (signal transducer and activator of transcription 3)
- CCL2 (C-C motif chemokine ligand 2)
- CCL18 (C-C motif chemokine ligand 18)
- CXCL1 (C-X-C motif chemokine ligand 1)
- SH3GL2 (SH3 domain containing GRB2 like 2, endophilin A1)
- MSN (moesin)
- CCL3L1 (C-C motif chemokine ligand 3 like 1)
- CCL14 (C-C motif chemokine ligand 14)
- SQSTM1 (sequestosome 1)
- CCL26 (C-C motif chemokine ligand 26)
- CCL7 (C-C motif chemokine ligand 7)
- ITGA4 (integrin subunit alpha 4)
- VAV1 (vav guanine nucleotide exchange factor 1)
- LILRB1 (leukocyte immunoglobulin like receptor B1)
- CCL22 (C-C motif chemokine ligand 22)
- GRB2 (growth factor receptor bound protein 2)
- XCL2 (X-C motif chemokine ligand 2)
- CCL3 (C-C motif chemokine ligand 3)
- CCL24 (C-C motif chemokine ligand 24)
- CXCL8 (C-X-C motif chemokine ligand 8)
- CD2AP (CD2 associated protein)
